# spermatogenic failure 99

Organism: Rattus norvegicus
Source: Alliance of Genome Resources disease annotations
Evidence codes: IEA electronic annotation

A spermatogenic failure characterized by male infertility due to asthenoteratozoospermia with severely reduced sperm progressive motility, sperm with a thin midpiece, absence of the annulus, and disorganization of the mitochondrial sheath that has material basis in homozygous mutation in the SEPTIN4 gene (603696) on chromosome 17q22.

Associated genes (1):
- Septin4 (septin 4): implicated via orthology, IEA based on SEPTIN4 (Hsa)

Identifier: DOID:0070728
Synonyms: SPGF99
Parent terms: is a autosomal recessive disease; is a spermatogenic failure
